Organism: Canis lupus familiaris
Source: Gene Ontology annotations
Aspect: biological process
Evidence codes: IEA electronic annotation

Genes annotated directly (1):
- AIF1 (allograft inflammatory factor 1): involved in, IEA

GO term: positive regulation of fibroblast growth factor production
Any process that increases the rate, frequency or extent of the appearance of a fibroblast growth factor due to biosynthesis or secretion following a cellular stimulus, resulting in an increase in its intracellular or extracellular levels.
Identifier: GO:0090271
Parent terms: is a positive regulation of cytokine production; is a regulation of fibroblast growth factor production
Regulates: positively regulates fibroblast growth factor production
